GO term: neuronal ribonucleoprotein granule
Species: Canis lupus familiaris
Database: Gene Ontology annotations
Description: A ribonucleoprotein complex that is found in the cytoplasm of axons and dendrites, and transports translationally silenced mRNAs to dendritic synapses, where they are released and translated in response to specific exogenous stimuli.
Identifier: GO:0071598
Synonyms: neuronal RNP granule
Parent terms: is a cytoplasmic ribonucleoprotein granule; part of neuron projection cytoplasm
Aspect: cellular component
Evidence codes: IBA biological aspect of ancestor; IEA electronic annotation

Genes annotated directly (4):
- ARC (activity regulated cytoskeleton associated protein): is active in, IBA; IEA
- EIF4EBP2 (eukaryotic translation initiation factor 4E binding protein 2): is active in, IEA
- FMR1 (Fragile X messenger ribonucleoprotein 1): located in, IEA
- UHMK1 (U2AF homology motif kinase 1): located in, IEA
